Organism: Danio rerio
Source: Gene Ontology annotations
Aspect: biological process
Evidence codes: IMP mutant phenotype

Genes annotated directly (2):
- myo1b (myosin IB): acts upstream of or within, IMP PMID:39636728
- wrn (WRN RecQ like helicase): acts upstream of or within, IMP PMID:41732282

GO term: intestinal epithelial cell development
The process whose specific outcome is the progression of a columnar/cuboidal epithelial cell of the intestine over time, from its formation to the mature structure.
Identifier: GO:0060576
Parent terms: is a columnar/cuboidal epithelial cell development; part of intestinal epithelial cell differentiation
